Abnormal Primitive Node Morphology MP:0004066
Mus musculus, Enrichr library MGI Mammalian Phenotype Level 4 2024

Set type: genes associated with a phenotype
Resource: http://www.informatics.jax.org/

Genes (21):
Apc, Bmp4, Cc2d2a, Cep20, Cimap3, Dll1, Dnaaf2, Dnah11, Foxj1, Invs, Kif3a, Lhx1, Nodal, Noto, Otx2, Pierce1, Plpp3, Pkd2, Sufu, Zic2, Zic3
